endothelial tube morphogenesis
Sus scrofa, Gene Ontology annotations

The process in which the anatomical structures of a tube are generated and organized from an endothelium. Endothelium refers to the layer of cells lining blood vessels, lymphatics, the heart, and serous cavities, and is derived from bone marrow or mesoderm. Corneal endothelium is a special case, derived from neural crest cells.

Identifier: GO:0061154
Parent terms: is a morphogenesis of an endothelium; is a epithelial tube morphogenesis
Child terms with annotated genes: blood vessel lumenization (1)
Aspect: biological process
Evidence codes: IEA electronic annotation

Genes annotated directly (1):
- CTNNB1 (catenin beta 1): involved in, IEA

Further genes annotated to more specific terms (1):
- DLL4 (delta like canonical Notch ligand 4)
